Organism: Rattus norvegicus
Source: Gene Ontology annotations
Aspect: molecular function
Evidence codes: IDA direct assay; IEA electronic annotation; ISO sequence orthology

Genes annotated directly (1):
- Nudt3 (nudix hydrolase 3): enables, IDA PMID:34788624; IEA; ISO

GO term: endopolyphosphatase activity
Catalysis of the reaction: polyphosphate + n H2O = (n+1) oligophosphate. The product contains 4 or 5 phosphate residues.
Identifier: GO:0000298
Parent terms: is a pyrophosphatase activity
